Organism: Homo sapiens
Source: Probes & Drugs

Targets (12):
- NUAK1 (NUAK family kinase 1): biochemical pActivity 7.96; cellular pActivity 7.96
- PRKAB1 (protein kinase AMP-activated non-catalytic subunit beta 1): biochemical pActivity 8.04
- PRKAG3 (protein kinase AMP-activated non-catalytic subunit gamma 3): biochemical pActivity 8.04
- PRKAG2 (protein kinase AMP-activated non-catalytic subunit gamma 2): biochemical pActivity 8.04
- CHEK1 (checkpoint kinase 1): biochemical pActivity 8.15; cellular pActivity 8.15
- PRKAA2 (protein kinase AMP-activated catalytic subunit alpha 2): biochemical pActivity 8.04
- PRKAA1 (protein kinase AMP-activated catalytic subunit alpha 1): biochemical pActivity 8.04
- PRKAB2 (protein kinase AMP-activated non-catalytic subunit beta 2): biochemical pActivity 8.04
- CAMKK2 (calcium/calmodulin dependent protein kinase kinase 2): biochemical pActivity 7.51
- MAPK1 (mitogen-activated protein kinase 1): biochemical pActivity 5.52
- PRKAG1 (protein kinase AMP-activated non-catalytic subunit gamma 1): biochemical pActivity 8.04
- MELK (maternal embryonic leucine zipper kinase): biochemical pActivity 8.52; cellular pActivity 8.96

Compound: MELK-IN-1
